Organism: Aspergillus nidulans FGSC A4
Source: Gene Ontology annotations
Aspect: molecular function
Evidence codes: IBA biological aspect of ancestor; IEA electronic annotation

Genes annotated directly (1):
- ANIA_04947: enables, IBA; IEA

GO term: dolichyl-phosphate beta-D-mannosyltransferase activity
Catalysis of the reaction: GDP-mannose + dolichyl phosphate = GDP + dolichyl D-mannosyl phosphate.
Identifier: GO:0004582
Synonyms: dolichol-phosphate-mannose synthase activity; DPM synthase activity
Parent terms: is a mannosyltransferase activity
